Organism: Homo sapiens
Source: miEAA, miRPathDB Reactome mature

microRNAs (4):
- hsa-miR-1-3p
- hsa-miR-1282
- hsa-miR-615-3p
- hsa-miR-2681-5p

microRNA set: Lysosome Vesicle Biogenesis
